# formation of translation initiation ternary complex

Organism: Saccharomyces cerevisiae S288C
Source: Gene Ontology annotations
Aspect: biological process
Evidence codes: IMP mutant phenotype

Formation of a complex between aminoacylated initiator methionine tRNA, GTP, and initiation factor 2 (either eIF2 in eukaryotes, or IF2 in prokaryotes). In prokaryotes, fMet-tRNA (initiator) is used rather than Met-tRNA (initiator).

Genes annotated directly (1):
- TIF11 (translation initiation complex factor eIF1A): involved in, IMP PMID:20048003

Identifier: GO:0001677
Synonyms: translation initiation ternary complex assembly
Parent terms: is a protein-RNA complex assembly; part of translational initiation
